Organism: Canis lupus familiaris
Source: Gene Ontology annotations
Aspect: biological process
Evidence codes: IEA electronic annotation

Genes annotated directly (1):
- APPBP2 (amyloid beta precursor protein binding protein 2): involved in, IEA

GO term: negative regulation of beige fat cell differentiation
Any process that stops, prevents or reduces the frequency, rate or extent of beige fat cell differentiation.
Identifier: GO:0160276
Parent terms: is a negative regulation of fat cell differentiation
Regulates: negatively regulates beige fat cell differentiation
